Abnormal Cerebral Cortex Morphology MP:0000788
Mus musculus, Enrichr library MGI Mammalian Phenotype Level 4 2024

Set type: genes associated with a phenotype
Resource: http://www.informatics.jax.org/

Genes (179):
Abi2, Adgrg1, Hap1, Apoe, Arfgef2, Arhgap33, Arx, Asns, Atp2b2, Atp7a, Atrn, Basp1, Bbs5, Bex3, Bhlhe22, Bloc1s2, Casp6, Casp9, Ccdc85c, Ccser2, Cdk5, Cdk5r1, Cdk5rap2, Cdkn1b, Cdon,
Celsr3, Cep135, Cep55, Cep63, Chd7, Chmp1a, Chmp2b, Chn1, CHRFAM7A, Clcn7, Cln3, Cnr1, Col4a1, Copb2, Cux2, Cxcr4, Dab1, Dmrta2, Dock3, Dscam, E2f5, Egfr, Eml1, Emx2, Fezf2,
Fgf2, Filip1, Fkrp, Foxc1, Foxg1, Frs2, Gap43, Gdf7, Gli3, Cycs, Gpt2, Grn, Hgsnat, Hivep2, Hsd17b2, Hsd17b7, Hspa5, Htt, Igf2bp1, Ireb2, Itga6, Itpr3, Jam3, Kat6b, Kcna1,
Kif14, Kif20b, Kifbp, Klf7, Lamc1, Lhx2, Lhx6, Llgl1, Lmnb2, Lmo4, Lmx1b, Lrp8, Man2b1, Maoa, Map1b, Map3k12, Mapk8ip3, Marcks, Mboat7, Mecp2, Mir592, Mks1, Msi1, Myh10, Naglu,
Napa, Ncaph2, Ncoa7, Nde1, Nefl, Nfix, Npc1, Nr2f1, Nrdc, Ntrk2, Otx1, Otx2, Pah, Pax6, Pex13, Pex5, Pex7, Pgap1, Pink1, Plaur, Polb, Pomgnt1, Pomgnt2, Pou3f3, Ppargc1a,
Ppil1, Ppt1, Ppt2, Prkab1, Prnp, Psen1, Rab39b, Rdh10, Reep1, Reln, Rps7, Sema3a, Slc1a4, Slc20a2, Slc9a6, Smarca1, Smpd1, Snap25, Socs7, Sod2, Sorcs2, Sox11, Sox2, Ss18l1, Stambp,
Stxbp3, Suz12, Svbp, Taok1, Tardbp, Tcf20, Tnf, TP53BP2, Trappc9, Trp73, Tuba1a, Tubb2a, Tubb2b, Ube3a, Uchl5, Usp18, Usp22, Vac14, Vcp, Wasf1, Wdfy3, Xrcc4, Ywhae, Zdhhc13, Zdhhc17,
Zic2, Zic3, Zic5, Zswim6
